epoxide hydrolase activity
Mus musculus, Gene Ontology annotations

Catalysis of the reaction: an epoxide + H2O = an ethanediol.

Identifier: GO:0004301
Parent terms: is a ether hydrolase activity
Child terms with annotated genes: phenanthrene-epoxide hydrolase activity (1); cis-stilbene-oxide hydrolase activity (1); hepoxilin-epoxide hydrolase activity (2)
Aspect: molecular function
Evidence codes: IBA biological aspect of ancestor; IEA electronic annotation; IMP mutant phenotype; ISO sequence orthology; ISS sequence or structural similarity

Genes annotated directly (5):
- Ephx1 (epoxide hydrolase 1, microsomal): enables, ISS; IBA; ISO; IEA
- Lta4h (leukotriene A4 hydrolase): enables, ISS; IBA; IEA; ISO
- Ephx2 (epoxide hydrolase 2, cytoplasmic): enables, IMP PMID:21217101; IEA; ISS; ISO
- Ephx4 (epoxide hydrolase 4): enables, IEA
- Ephx3 (epoxide hydrolase 3): enables, IEA; ISS; ISO

Further genes annotated to more specific terms (3):
- Akr7a5 (aldo-keto reductase family 7, member A5)
- Alox12 (arachidonate 12-lipoxygenase)
- Alox15 (arachidonate 15-lipoxygenase)
